Organism: Homo sapiens
Source: Harmonizome dataset GO Biological Process Annotations 2023
Set type: biological process
Association: gene-biological process associations from curated gene annotations
Measurement: association by literature curation

Genes (59):
ABCA7 ADIPOQ AHSG APOA1 APOA2 AZU1 CALR CAMK1D CD47 CLEC7A CYBA DOCK2 DYSF FCER1G FCGR2B FGR FPR2 GAS6 GATA2 HCK IFNG IL15 IL15RA IL1B IL2RB
IL2RG ITGAV LETMD1 LMAN2 LYAR MBL2 MERTK OLFM4 PIP4P2 PLA2G5 PLSCR1 PRTN3 PTPRC PYCARD RAB27A RACK1 SCARB1 SFTPD SIRPA SIRPB1 SIRPG SLC11A1 SNX3 SPACA3 SPHK1
SYK SYT11 SYT7 TGM2 TLR2 TNF TREM2 TUB TULP1

Gene set: regulation of phagocytosis
Any process that modulates the frequency, rate or extent of phagocytosis, the process in which phagocytes engulf external particulate material. (Gene Ontology, GO_0050764)
Link: http://amigo.geneontology.org/amigo/term/GO_0050764
